# acetyl-CoA C-acetyltransferase activity

Organism: Xenopus laevis
Source: Gene Ontology annotations
Aspect: molecular function
Evidence codes: IEA electronic annotation

Catalysis of the reaction: 2 acetyl-CoA = CoA + acetoacetyl-CoA.

Genes annotated directly: enables, IEA (4):
acaa1.L, acat1.L, acat1.S, acat2.L

Identifier: GO:0003985
Parent terms: is a acetyl-CoA C-acyltransferase activity; is a C-acetyltransferase activity
